Kinase: TBK1 (TANK binding kinase 1)
Organism: Homo sapiens
Source: KEA3, mentha library
Content: binding partners from mentha

Interacting proteins (163):
CCT4, MAP1LC3B, TRIM27, AGO2, RUVBL1, HIF1AN, TICAM1, CEP44, NINL, MTPAP, TLR9, ICOS, BTRC, TCP1, CALCOCO2, CEP63, CYLD, IRF3, MIB1, TLR4, TRAF3, TBKBP1, CCT5, RNF128, HSP90AA1,
TBK1, NCK1, PTPRD, PBXIP1, ATP5F1A, AZI2, LDHB, REL, NFKBIA, TXLNA, APP, RELA, PKM, GSK3B, STAT6, RBBP5, TOMM70, PROS1, CCT6A, LETM1, PELI1, LGALS3BP, ODF2, PPP6C, AKT1,
CALM3, YWHAE, DDX3X, PPP6R1, PLK1, SYK, PPP6R2, CAMK2D, ANKRD28, RPL13, RARA, TRAF3IP2, DYRK2, CUL1, DTX4, HMMR, TANK, UBC, HSPA5, SRC, HSPA1A, TRAF1, RPL11, TUBB4A, TNIP1,
MED4, STX3, CCT8, LATS2, CDC42BPG, RB1CC1, MAVS, TUBA3D, CEP152, CEP135, NFKB2, TRAF6, CTNNBL1, SCLT1, TRIM9, TLR3, OPTN, SFPQ, HSP90AB1, RUVBL2, TAX1BP1, MIB2, EGLN3, MBP, STING1,
TNIP3, CCT3, STIL, SQSTM1, CCT7, NEDD4, STX19, SMURF1, MCM2, HERC2, WHRN, NCOA2, ATG9A, TRIM14, EXOC2, TNF, NONO, IRF7, TRIM10, IKBKE, TUBB, SOCS3, TRAF2, BBOX1, NFKB1,
STX11, RNF11, GAPDH, FXR2, HSPA8, FMR1, NLRP4, TRIM26, TNFAIP3, XIAP, RPS8, RPL7, SUMO1, IKBKG, IFIT3, IKBKB, TRAIP, NTRK1, USP2, ESR1, TXLNB, CEP128, HSPA9, STX12, RPLP0P6,
APBA3, SSX2IP, OFD1, CNTROB, RPS18, SKP1, HNRNPM, RPS5, CCT2, SASS6, TXLNG, RIGI, CDC37
